Ral protein signal transduction
Homo sapiens, Gene Ontology annotations

An intracellular signaling cassette in which a small monomeric GTPase of the RaI subfamily relays a signal.

Identifier: GO:0032484
Parent terms: is a small GTPase-mediated signal transduction
Aspect: biological process
Evidence codes: IBA biological aspect of ancestor

Genes annotated directly: involved in, IBA (4):
NKIRAS1, NKIRAS2, RALGAPA2, RALGAPB
